GO term: mRNA cap binding complex binding
Species: Canis lupus familiaris
Database: Gene Ontology annotations
Description: Binding to a mRNA cap binding complex.
Identifier: GO:0140262
Parent terms: is a protein-containing complex binding
Aspect: molecular function
Evidence codes: IEA electronic annotation

Genes annotated directly (1):
- SRRT (serrate, RNA effector molecule): enables, IEA
